# Congenital Fiber Type Disproportion

Organism: Homo sapiens
Source: DisGeNET, all sources
Class: Congenital Abnormality

Score 0.3 or more (18):
- SELENON (selenoprotein N)
- ACTA1 (actin alpha 1, skeletal muscle)
- TPM3 (tropomyosin 3)
- TPM2 (tropomyosin 2)
- LMNA (lamin A/C)
- ITGA7 (integrin subunit alpha 7)
- MAP3K20 (mitogen-activated protein kinase kinase kinase 20)
- MYH7 (myosin heavy chain 7)
- RYR1 (ryanodine receptor 1)
- BIN1 (bridging integrator 1)
- DNM2 (dynamin 2)
- MTM1 (myotubularin 1)
- MYL2 (myosin light chain 2)
- STIM1 (stromal interaction molecule 1)
- HACD1 (3-hydroxyacyl-CoA dehydratase 1)
- MTMR14 (myotubularin related protein 14)
- ORAI1 (ORAI calcium release-activated calcium modulator 1)
- CCDC78 (coiled-coil domain containing 78)

Score 0.1 to 0.3 (7):
- CHKB (choline kinase beta)
- FKTN (fukutin)
- LARGE1 (LARGE xylosyl- and glucuronyltransferase 1)
- POMT1 (protein O-mannosyltransferase 1)
- B4GAT1 (beta-1,4-glucuronyltransferase 1)
- POMGNT1 (protein O-linked mannose N-acetylglucosaminyltransferase 1 (beta 1,2-))
- FKRP (fukutin related protein)

Score below 0.1, mostly text-mined (8):
ACTB CD38 DMPK INSR PHOX2B TMCO1 MYH7B SPTBN4

UMLS: C0546264
